methylglyoxal biosynthetic process
Rattus norvegicus, Gene Ontology annotations

The chemical reactions and pathways resulting in the formation of methylglyoxal, CH3-CO-CHO, the aldehyde of pyruvic acid.

Identifier: GO:0019242
Synonyms: methylglyoxal anabolism; methylglyoxal biosynthesis; methylglyoxal formation; methylglyoxal synthesis
Parent terms: is a methylglyoxal metabolic process; is a ketone biosynthetic process; is a aldehyde biosynthetic process
Aspect: biological process
Evidence codes: IMP mutant phenotype; ISS sequence or structural similarity

Genes annotated directly (2):
- Aldoa (aldolase, fructose-bisphosphate A): involved in, IMP PMID:21890532
- Tpi1 (triosephosphate isomerase 1): involved in, ISS
